MSANTD3 (Myb/SANT DNA binding domain containing 3)
Homo sapiens, ChEA3 tissue library, muscle

Content: genes co-expressed with the factor in samples of this tissue

Co-expressed genes (300):
REXO2 GTF2E2 IKBIP RGS20 TM2D2 SERPINB8 CREB3 FAM114A1 YIPF5 RAB32 ARF4 MINPP1 STT3A ARPC3 TOR1A SMIM15 ANXA5 KDELR3 DYRK3 OSTF1 CLTA SRPRB SLC35B3 ALG2 PWP1
NECAP2 ATG3 TBL2 TWF1 TM9SF1 GOLGA5 SNX6 AP3S1 DCTD ANXA1 ERLEC1 FICD SNX7 TXNDC12 ADSS2 CLIC1 ARFGAP3 GPR176 GPX8 SLC25A43 EMP3 STX2 EDEM2 PPP1R18 RALA
PDCD1LG2 TMEM243 TMEM50A NMRAL1 DNAJC1 PPIB EIF5A2 GLTP TCTN3 BUD31 CDR2 VKORC1 ABRACL TULP3 RIPK2 UAP1 MYDGF SEC23B RALB PI4K2A FUCA2 SLC9B2 ERP44 MRPL17 PLAUR
UBE2Z RCN3 FAS ZMPSTE24 SRP54 NUDT18 TMED2 DAXX COQ10B P4HA2 LARP6 IFT52 CDK7 LMAN1 TBPL1 CALU CAP1 POP1 LRRC59 GOLT1B GLT8D1 CYB561D2 EVA1A SERINC3 NIPA2
COPB1 MTHFD1L COMMD8 SEC13 AP1S1 SELENOF GNG12 MYL12B CAPN2 HEXB BBS7 S100A11 ANO10 PIGV SMAGP BAX TAX1BP3 UTP25 TIGAR PMM1 KTI12 RAB8A TTC8 SRP72 GEMIN8
TOR1B SEC61A1 SSR2 VEGFC TMEM208 ATP6V0E1 TMCO1 ARPC1A TRAPPC3 FAM32A TVP23B ARPC5 JRKL YIPF2 RAB34 SEC61B TALDO1 DOLK ZNF222 EDEM1 SRXN1 RARS1 KYAT3 MEA1 DTD1
OSCP1 OAT SELENOS EBNA1BP2 NUDT5 ELOVL1 RPN2 TXN DOK1 FAF2 TGIF1 S100A3 TXNDC9 APTX SPTLC1 SFT2D1 BCL10 ARFIP1 ERGIC3 DUSP14 RAB5A NANS SMURF2 TLCD3A CHMP5
MED19 ATP10D AGTRAP UCHL1 ACTL6A KDELR2 CTTN SLC39A6 CBR1 RAP1GDS1 MGAT2 COPG1 OSMR IKBKE GTF2H1 GBA1 RAB13 GSKIP DCAF13 SRI GLIPR1 RGS10 APOBEC3C TRAM1 ERLIN1
CMTM6 GLMP RPP40 CDK5 SNAPC2 RHOC DPAGT1 BFAR STK17A PGM3 BRMS1 TNFRSF10B ULBP2 AZI2 KDSR POLH MANEA SLC9D1 TAF1B SSR1 GARS1 TLCD1 CDR2L BBS12 ERI1
OSTC RDH11 TARS1 SMPD2 BNIP3L FXYD5 MESD XRN2 SLC35B2 IFI27L2 TAF1A FNDC4 GLB1 LURAP1L CKAP4 VCF1 TAGLN2 ARCN1 MED8 SSR3 BCAP31 SLC71A2 PLRG1 ORMDL2 TPM4
PDZD11 APH1B CNRIP1 TNFRSF10D POLR3C COPB2 RPE KIF3C CHIC2 ATG12 DDX50 VPS4B RAB5C AIDA PDIA3 C17orf67 STX12 SLC35A2 ARFIP2 BZW1 ARPC1B CDC50A SELENOM CLMP SEC24D
ZNF625-ZNF20 RAB1A NXT1 RAB9A LGALS1 SDF2 DPY19L1 C1GALT1C1 WDR46 PSMD5 DHDDS VAMP3 PI4K2B C14orf119 CLP1 MTX1 RP11-686D22.3 ZUP1 RRAGC TRADD EXT1 ARPC4 ALG1 SGPP1 TMEM87B
